KLF11 (KLF transcription factor 11) (part 2 of 5)
Homo sapiens, GTRD 20.06

Method: at least one ChIP-seq meta-cluster of the factor in the promoter, -1000 to +100 bp from the transcription start site

Bound genes, continued:
CUL3, CUL4A, CUL4B, CUL5, CUL7, CUL9, CUTA, CUTC, CUX1, CWC15, CWC27, CXADR, CXCL1, CXCL16, CXCL2, CXCL3, CXCR4, CXorf58, CXXC1, CXXC4, CXXC5, CYB561, CYB561A3, CYB561D1, CYB5A,
CYB5B, CYB5D1, CYB5D2, CYB5R1, CYB5R2, CYB5R3, CYB5R4, CYB5R5, CYBC1, CYBRD1, CYC1, CYCS, CYFIP2, CYGB, CYLD, CYP11A1, CYP1A1, CYP1B1-AS1, CYP20A1, CYP26B1, CYP2E1, CYP2J2, CYP2R1, CYP2U1, CYP2U1-AS1,
CYP2W1, CYP39A1, CYP3A5, CYP46A1, CYP4B1, CYP4F11, CYP4F12, CYP4F8, CYP4V2, CYP51A1, CYP51A1-AS1, CYREN, CYRIA, CYRIB, CYSRT1, CYSTM1, CYTH1, CYTH2, CYTH3, CZIB, CZIB-DT, D2HGDH, DAAM1, DAAM2, DAB1,
DAB2, DAB2IP, DACH2, DACT1, DACT3, DACT3-AS1, DAD1, DAG1, DAGLA, DAGLB, DALRD3, DANCR, DAP, DAPK1, DAPK3, DARS1-AS1, DARS2, DAXX, DAZAP1, DAZAP2, DBF4, DBF4B, DBI, DBIL5P, DBN1,
DBNL, DBP, DBR1, DBT, DCAF1, DCAF11, DCAF12, DCAF13, DCAF15, DCAF16, DCAF17, DCAF5, DCAF6, DCAF7, DCAF8, DCAKD, DCBLD1, DCBLD2, DCDC1, DCK, DCLK1, DCLK2, DCLRE1A, DCLRE1B, DCLRE1C,
DCN, DCP1A, DCP1B, DCP2, DCPH1, DCTD, DCTN1, DCTN2, DCTN3, DCTN4, DCTN5, DCTN6-DT, DCTPP1, DCUN1D2, DCUN1D3, DCUN1D4, DCUN1D5, DCXR, DCXR-DT, DDA1, DDAH1, DDAH2, DDB1, DDB2, DDHD1,
DDHD1-DT, DDHD2, DDI2, DDIAS, DDIT3, DDIT4, DDO, DDOST, DDR1, DDR2, DDRGK1, DDX1, DDX10, DDX11, DDX11-AS1, DDX11L10, DDX17, DDX19A, DDX19A-DT, DDX19B, DDX21, DDX23, DDX24, DDX27, DDX31,
DDX39A, DDX3Y, DDX41, DDX42, DDX43, DDX46, DDX49, DDX5, DDX50, DDX51, DDX52, DDX54, DDX55, DDX56, DDX59, DDX59-AS1, DDX6, DDX60L, DEAF1, DECR1, DECR2, DEDD, DEDD2, DEF8, DEFB1,
DEGS1, DEK, DELE1, DEMA1, DENND10, DENND1B, DENND2B, DENND2C, DENND3, DENND3-AS1, DENND4A, DENND4B, DENND4C, DENND5A, DENND5B, DENND5B-AS1, DENR, DEPDC1, DEPDC1B, DEPDC5, DEPDC7, DEPP1, DEPTOR, DERA, DERL1,
DERL2, DERL3, DESI1, DESI2, DET1, DEXI, DFFA, DFFB, DGAT1, DGAT2, DGAT2L7P, DGCR2, DGCR6L, DGCR8, DGKA, DGKD, DGKE, DGKG, DGKI, DGKQ, DGKZ, DGLUCY, DGUOK, DHCR24, DHCR7,
DHCR7-DT, DHDDS, DHDH, DHFR, DHFR2, DHH-AS1, DHODH, DHPS, DHRS1, DHRS11, DHRS12, DHRS13, DHRS3, DHRS4, DHRS4-AS1, DHRS4L2, DHRS7B, DHRS9, DHTKD1, DHX15, DHX16, DHX29, DHX30, DHX32, DHX33,
DHX34, DHX35, DHX36, DHX37, DHX38, DHX40, DHX57, DHX58, DHX8, DHX9, DIABLO, DIAPH1, DIAPH1-AS1, DIAPH3, DIDO1, DIMT1, DIO2, DIP2A, DIP2B, DIP2C, DIPK1A, DIPK2A, DIS3, DISC1, DISP2,
DIXDC1, DKC1, DKK1, DKK3, DKKL1, DLAT, DLC1, DLD, DLEU2, DLG1, DLG1-AS1, DLG2, DLG4, DLGAP4, DLGAP4-AS1, DLGAP5, DLL1, DLL4, DLST, DLX2, DLX2-DT, DMAC2, DMAC2L, DMAP1, DMC1,
DMKN, DMPK, DMRT2, DMRTA1, DMTF1, DMTF1-AS1, DMTN, DMWD, DMXL1, DMXL2, DNA2, DNAAF10, DNAAF19, DNAAF3, DNAAF4, DNAAF4-CCPG1, DNAAF5, DNAAF6, DNAAF8, DNAAF9, DNAH11, DNAH14, DNAH2, DNAH3, DNAH6,
DNAH7, DNAH9, DNAI1, DNAI3, DNAI4, DNAI7, DNAJA1, DNAJA2, DNAJA2-DT, DNAJA3, DNAJB1, DNAJB11, DNAJB12, DNAJB13, DNAJB2, DNAJB4, DNAJB5, DNAJB5-DT, DNAJB6, DNAJB9, DNAJC1, DNAJC10, DNAJC11, DNAJC13, DNAJC14,
DNAJC16, DNAJC17, DNAJC19, DNAJC2, DNAJC21, DNAJC24, DNAJC25, DNAJC25-GNG10, DNAJC27, DNAJC27-AS1, DNAJC28, DNAJC3, DNAJC3-DT, DNAJC30, DNAJC5, DNAJC7, DNAJC8, DNAJC9-AS1, DNAL1, DNAL4, DNALI1, DNASE1, DNASE1L1, DNASE2, DNER,
DNLZ, DNM1L, DNM2, DNMBP, DNMT1, DNMT3A, DNMT3B, DNPEP, DNPEP-AS1, DNTTIP2, DOC2A, DOCK1, DOCK11, DOCK4, DOCK6, DOCK7, DOCK7-DT, DOCK9, DOHH, DOK1, DOK4, DOK5, DOLK, DOLPP1, DONSON,
DOP1A, DOP1B, DORIP1, DOT1L, DOT1L-AS1, DPAGT1, DPCD, DPF1, DPF3, DPH1, DPH2, DPH3, DPH5, DPH5-DT, DPH6, DPH6-DT, DPH7, DPM1, DPM2, DPM3, DPP3, DPP8, DPP9, DPY19L1, DPY19L3,
DPY19L3-DT, DPY19L4, DPYD, DPYSL2, DPYSL3, DPYSL4, DR1, DRAM1, DRAP1, DRC10, DRC12, DRC3, DRC4, DRC8, DRC9, DRD3, DRG2, DROSHA, DSCC1, DSE, DSEL, DSEL-AS1, DSN1, DST, DSTN,
DSTYK, DTD1, DTD1-AS1, DTD2, DTL, DTNB, DTNBP1, DTWD1, DTWD2, DTX1, DTX3L, DTX4, DTYMK, DUBR, DUS1L, DUS3L, DUS4L, DUSP1, DUSP10, DUSP13B, DUSP14, DUSP16, DUSP18, DUSP2, DUSP22,
DUSP23, DUSP28, DUSP3, DUSP4, DUSP5, DUSP6, DUSP7, DUSP8, DUT, DUT-AS1, DVL2, DVL3, DXO, DYNC1H1, DYNC1I1, DYNC1I2, DYNC1LI1, DYNC2H1, DYNC2I1, DYNC2I2, DYNLL1, DYNLL2-DT, DYNLRB1, DYNLT1, DYNLT2,
DYNLT2B, DYNLT3, DYRK1A, DYRK1B, DYRK3, DYRK4, DZANK1, DZIP1, DZIP3, E2F1, E2F2, E2F3, E2F4, E2F6, E2F7, E2F8, E4F1, EAF1, EAF2, EAPP, EARS2, EBAG9, EBF1, EBF3, EBLN3P,
EBNA1BP2, EBP, EBPL, ECD, ECE1, ECE2, ECH1, ECHDC1, ECHDC2, ECHDC3, ECI1, ECI2, ECI2-DT, ECM1, ECPAS, ECSIT, ECT2, EDA, EDA2R, EDC3, EDC4, EDEM1, EDEM2, EDEM3, EDF1,
EDNRB, EDRF1, EDRF1-DT, EEA1, EED, EEF1A1, EEF1A1P23, EEF1AKMT1, EEF1AKMT2, EEF1AKMT3, EEF1B2, EEF1D, EEF1E1, EEF1G, EEF1GP7, EEF2, EEF2KMT, EEFSEC, EEIG1, EEIG2, EEPD1, EFCAB11, EFCAB12, EFCAB13, EFCAB14,
EFCAB5, EFCAB6, EFCAB6-DT, EFCAB7, EFCC1, EFEMP2, EFHB, EFHC1, EFHD1, EFHD2, EFL1, EFNA1, EFNA3, EFNA4, EFNA4-EFNA3, EFNB1, EFNB2, EFR3A, EFR3B, EFS, EFTUD2, EGFLAM, EGFR, EGLN2, EGLN3,
EGOT, EGR1, EGR2, EHBP1, EHBP1L1, EHD1, EHD2, EHD4, EHHADH, EHMT1, EHMT2, EI24, EID1, EIF1, EIF1AD, EIF1AX, EIF1AY, EIF1B, EIF2A, EIF2AK1, EIF2AK2, EIF2AK3, EIF2AK3-DT, EIF2AK4, EIF2B1,
EIF2B2, EIF2B3, EIF2B4, EIF2B5, EIF2D, EIF2S1, EIF2S3, EIF3A, EIF3B, EIF3D, EIF3E, EIF3F, EIF3G, EIF3H, EIF3I, EIF3J, EIF3J-DT, EIF3K, EIF3L, EIF3M, EIF4A1, EIF4A2, EIF4A3, EIF4B, EIF4E,
EIF4E1B, EIF4E2, EIF4EBP1, EIF4EBP2, EIF4EBP3, EIF4ENIF1, EIF4G1, EIF4G2, EIF4H, EIF5, EIF5A, EIF5A2, EIF5B, EIF6, EIPR1, ELAC2, ELANE, ELAPOR2, ELAVL1, ELAVL2, ELF1, ELF2, ELF3, ELFN1-AS1, ELFN2,
ELK1, ELK4, ELL, ELL2, ELL3, ELMO2, ELMOD2, ELMOD3, ELN, ELOA, ELOB, ELOC, ELOF1, ELOVL1, ELOVL2, ELOVL2-AS1, ELOVL3, ELOVL5, ELOVL6, ELP2, ELP4, ELP5, ELP6, EMC1, EMC1-AS1,
EMC10, EMC2, EMC3, EMC4, EMC6, EMC7, EMC8, EMC9, EMD, EME1, EME2, EMG1, EMG1-1, EML1, EML2, EML2-AS1, EML3, EML4, EML5, EMP1, EMP2, EMSY, EMSY-DT, EMX2, EN1,
ENC1, ENDOD1, ENDOG, ENDOU, ENDOV, ENGASE, ENHO, ENKD1, ENKUR, ENO1, ENO1-AS1, ENO3, ENOPH1, ENOSF1, ENPP1, ENPP2, ENPP3, ENPP6, ENSA, ENSG00000004866, ENSG00000063587, ENSG00000064489, ENSG00000100101, ENSG00000105793, ENSG00000105889,
ENSG00000111671, ENSG00000111780, ENSG00000111850, ENSG00000114374, ENSG00000115239, ENSG00000116957, ENSG00000119812, ENSG00000120341, ENSG00000120709, ENSG00000124224, ENSG00000124593, ENSG00000126861, ENSG00000130703, ENSG00000133961, ENSG00000139323, ENSG00000140650, ENSG00000141858, ENSG00000141979, ENSG00000144785, ENSG00000145075, ENSG00000145391, ENSG00000145979, ENSG00000148362, ENSG00000149557, ENSG00000151067,
ENSG00000151327, ENSG00000152926, ENSG00000154874, ENSG00000156273, ENSG00000158169, ENSG00000158747, ENSG00000159216, ENSG00000159239, ENSG00000163156, ENSG00000163602, ENSG00000164053, ENSG00000165121, ENSG00000166272, ENSG00000166848, ENSG00000167774, ENSG00000168852, ENSG00000169093, ENSG00000170919, ENSG00000171570, ENSG00000174840, ENSG00000176124, ENSG00000176654, ENSG00000176700, ENSG00000176912, ENSG00000176933,
ENSG00000177337, ENSG00000177822, ENSG00000178636, ENSG00000179038, ENSG00000179277, ENSG00000180385, ENSG00000181135, ENSG00000181222, ENSG00000181741, ENSG00000182057, ENSG00000184220, ENSG00000184414, ENSG00000185168, ENSG00000186184, ENSG00000186301, ENSG00000186448, ENSG00000186466, ENSG00000186493, ENSG00000186854, ENSG00000188002, ENSG00000188086, ENSG00000188223, ENSG00000196096, ENSG00000196295, ENSG00000196605,
ENSG00000196826, ENSG00000196951, ENSG00000197099, ENSG00000197182, ENSG00000197536, ENSG00000197912, ENSG00000197943, ENSG00000198106, ENSG00000198211, ENSG00000198948, ENSG00000200084, ENSG00000203321, ENSG00000203441, ENSG00000203497, ENSG00000203546, ENSG00000203709, ENSG00000203761, ENSG00000203804, ENSG00000204055, ENSG00000204060, ENSG00000204709, ENSG00000205361, ENSG00000205464, ENSG00000205534, ENSG00000205622,
ENSG00000205716, ENSG00000205794, ENSG00000206145, ENSG00000206417, ENSG00000206549, ENSG00000206828, ENSG00000212127, ENSG00000212978, ENSG00000213060, ENSG00000213160, ENSG00000213204, ENSG00000213228, ENSG00000213297, ENSG00000213888, ENSG00000213904, ENSG00000213946, ENSG00000213999, ENSG00000214189, ENSG00000214347, ENSG00000214369, ENSG00000214439, ENSG00000214559, ENSG00000214796, ENSG00000214900, ENSG00000215067,
ENSG00000215146, ENSG00000215154, ENSG00000215237, ENSG00000215447, ENSG00000215464, ENSG00000215483, ENSG00000215790, ENSG00000215838, ENSG00000215878, ENSG00000216331, ENSG00000216775, ENSG00000217801, ENSG00000218586, ENSG00000218617, ENSG00000220347, ENSG00000220412, ENSG00000220804, ENSG00000223398, ENSG00000223473, ENSG00000223475, ENSG00000223478, ENSG00000223508, ENSG00000223635, ENSG00000223653, ENSG00000223721,
ENSG00000223725, ENSG00000223734, ENSG00000223745, ENSG00000223768, ENSG00000223797, ENSG00000223799, ENSG00000224032, ENSG00000224043, ENSG00000224086, ENSG00000224092, ENSG00000224093, ENSG00000224157, ENSG00000224311, ENSG00000224312, ENSG00000224321, ENSG00000224358, ENSG00000224467, ENSG00000224505, ENSG00000224579, ENSG00000224647, ENSG00000224680, ENSG00000224758, ENSG00000224786, ENSG00000224897, ENSG00000224916,
ENSG00000224988, ENSG00000225039, ENSG00000225138, ENSG00000225193, ENSG00000225205, ENSG00000225234, ENSG00000225387, ENSG00000225398, ENSG00000225446, ENSG00000225511, ENSG00000225513, ENSG00000225640, ENSG00000225675, ENSG00000225727, ENSG00000225742, ENSG00000225806, ENSG00000225880, ENSG00000225938, ENSG00000225969, ENSG00000225975, ENSG00000225979, ENSG00000225981, ENSG00000226074, ENSG00000226200, ENSG00000226239,
ENSG00000226314, ENSG00000226386, ENSG00000226419, ENSG00000226472, ENSG00000226510, ENSG00000226580, ENSG00000226747, ENSG00000226803, ENSG00000226819, ENSG00000226853, ENSG00000226856, ENSG00000226864, ENSG00000226912, ENSG00000226944, ENSG00000226964, ENSG00000227036, ENSG00000227038, ENSG00000227110, ENSG00000227262, ENSG00000227295, ENSG00000227398, ENSG00000227492, ENSG00000227508, ENSG00000227540, ENSG00000227543,
ENSG00000227589, ENSG00000227671, ENSG00000227702, ENSG00000227775, ENSG00000227790, ENSG00000227925, ENSG00000227946, ENSG00000228015, ENSG00000228043, ENSG00000228175, ENSG00000228201, ENSG00000228265, ENSG00000228274, ENSG00000228288, ENSG00000228293, ENSG00000228323, ENSG00000228327, ENSG00000228393, ENSG00000228404, ENSG00000228506, ENSG00000228616, ENSG00000228624, ENSG00000228709, ENSG00000228721, ENSG00000228782,
ENSG00000228791, ENSG00000228801, ENSG00000228903, ENSG00000228917, ENSG00000229167, ENSG00000229212, ENSG00000229291, ENSG00000229334, ENSG00000229388, ENSG00000229539, ENSG00000229582, ENSG00000229715, ENSG00000229766, ENSG00000229927, ENSG00000229931, ENSG00000229947, ENSG00000229989, ENSG00000230021, ENSG00000230084, ENSG00000230091, ENSG00000230185, ENSG00000230310, ENSG00000230400, ENSG00000230438, ENSG00000230530,
ENSG00000230641, ENSG00000230658, ENSG00000230695, ENSG00000230866, ENSG00000230955, ENSG00000231154, ENSG00000231170, ENSG00000231188, ENSG00000231294, ENSG00000231304, ENSG00000231441, ENSG00000231584, ENSG00000231802, ENSG00000231840, ENSG00000231856, ENSG00000231916, ENSG00000232065, ENSG00000232098, ENSG00000232104, ENSG00000232202, ENSG00000232352, ENSG00000232445, ENSG00000232504, ENSG00000232912, ENSG00000233008,
ENSG00000233058, ENSG00000233098, ENSG00000233203, ENSG00000233246, ENSG00000233255, ENSG00000233396, ENSG00000233483, ENSG00000233509, ENSG00000233639, ENSG00000233664, ENSG00000233747, ENSG00000233797, ENSG00000233806, ENSG00000233937, ENSG00000234062, ENSG00000234076, ENSG00000234336, ENSG00000234350, ENSG00000234494, ENSG00000234509, ENSG00000234620, ENSG00000234678, ENSG00000234685, ENSG00000234688, ENSG00000234695,
ENSG00000234699, ENSG00000234784, ENSG00000234816, ENSG00000234832, ENSG00000234928, ENSG00000235010, ENSG00000235013, ENSG00000235058, ENSG00000235079, ENSG00000235084, ENSG00000235214, ENSG00000235501, ENSG00000235663, ENSG00000235790, ENSG00000235944, ENSG00000236008, ENSG00000236021, ENSG00000236153, ENSG00000236200, ENSG00000236255, ENSG00000236269, ENSG00000236514, ENSG00000236527, ENSG00000236617, ENSG00000236677,
ENSG00000237004, ENSG00000237021, ENSG00000237074, ENSG00000237166, ENSG00000237273, ENSG00000237276, ENSG00000237298, ENSG00000237301, ENSG00000237352, ENSG00000237379, ENSG00000237436, ENSG00000237555, ENSG00000237590, ENSG00000237617, ENSG00000237753, ENSG00000237854, ENSG00000237879, ENSG00000237945, ENSG00000237980, ENSG00000238045, ENSG00000238058, ENSG00000238123, ENSG00000238166, ENSG00000238279, ENSG00000238287,
ENSG00000238290, ENSG00000239332, ENSG00000239523, ENSG00000239899, ENSG00000239944, ENSG00000239969, ENSG00000239985, ENSG00000240006, ENSG00000240050, ENSG00000240063, ENSG00000240429, ENSG00000240790, ENSG00000241621, ENSG00000241622, ENSG00000241810, ENSG00000242073, ENSG00000242242, ENSG00000242293, ENSG00000242337, ENSG00000242759, ENSG00000243491, ENSG00000243961, ENSG00000243993, ENSG00000244036, ENSG00000244167,
ENSG00000244286, ENSG00000244301, ENSG00000244513, ENSG00000244560, ENSG00000244573, ENSG00000244627, ENSG00000244676, ENSG00000244879, ENSG00000245059, ENSG00000245281, ENSG00000245322, ENSG00000245330, ENSG00000245468, ENSG00000245526, ENSG00000245552, ENSG00000245694, ENSG00000245750, ENSG00000245910, ENSG00000245958, ENSG00000246250, ENSG00000246263, ENSG00000246323, ENSG00000246334, ENSG00000246560, ENSG00000246877,
ENSG00000246889, ENSG00000246982, ENSG00000247199, ENSG00000247317, ENSG00000247324, ENSG00000247699, ENSG00000247735, ENSG00000247844, ENSG00000248101, ENSG00000248121, ENSG00000248235, ENSG00000248275, ENSG00000248278, ENSG00000248503, ENSG00000248587, ENSG00000248668, ENSG00000248794, ENSG00000248925, ENSG00000249026, ENSG00000249057, ENSG00000249085, ENSG00000249141, ENSG00000249238, ENSG00000249240, ENSG00000249494,
ENSG00000249540, ENSG00000249572, ENSG00000249599, ENSG00000249650, ENSG00000249669, ENSG00000249673, ENSG00000249679, ENSG00000249740, ENSG00000249773, ENSG00000249846, ENSG00000249898, ENSG00000249967, ENSG00000249996, ENSG00000250061, ENSG00000250222, ENSG00000250264, ENSG00000250282, ENSG00000250299, ENSG00000250343, ENSG00000250344, ENSG00000250362, ENSG00000250508, ENSG00000250600, ENSG00000250602, ENSG00000250622,
ENSG00000250634, ENSG00000250762, ENSG00000250938, ENSG00000251015, ENSG00000251131, ENSG00000251161, ENSG00000251209, ENSG00000251298, ENSG00000251396, ENSG00000251445, ENSG00000251447, ENSG00000251508, ENSG00000251521, ENSG00000251535, ENSG00000251537, ENSG00000251569, ENSG00000251680, ENSG00000252139, ENSG00000252211, ENSG00000252850, ENSG00000253047, ENSG00000253102, ENSG00000253172, ENSG00000253266, ENSG00000253320,
ENSG00000253330, ENSG00000253390, ENSG00000253395, ENSG00000253455, ENSG00000253549, ENSG00000253552, ENSG00000253582, ENSG00000253603, ENSG00000253618, ENSG00000253669, ENSG00000253677, ENSG00000253695, ENSG00000253720, ENSG00000253852, ENSG00000253882, ENSG00000253917, ENSG00000253940, ENSG00000254027, ENSG00000254064, ENSG00000254131, ENSG00000254333, ENSG00000254483, ENSG00000254553, ENSG00000254607, ENSG00000254635,
ENSG00000254638, ENSG00000254678, ENSG00000254732, ENSG00000254762, ENSG00000254791, ENSG00000254854, ENSG00000254860, ENSG00000254929, ENSG00000255045, ENSG00000255073, ENSG00000255104, ENSG00000255121, ENSG00000255139, ENSG00000255145, ENSG00000255182, ENSG00000255198, ENSG00000255234, ENSG00000255236, ENSG00000255254, ENSG00000255267, ENSG00000255292, ENSG00000255326, ENSG00000255339, ENSG00000255432, ENSG00000255439,
ENSG00000255465, ENSG00000255507, ENSG00000255508, ENSG00000255513, ENSG00000255517, ENSG00000255568, ENSG00000255606, ENSG00000255663, ENSG00000255835, ENSG00000255872, ENSG00000255921, ENSG00000255966, ENSG00000255992, ENSG00000256028, ENSG00000256030, ENSG00000256073, ENSG00000256083, ENSG00000256100, ENSG00000256159, ENSG00000256164, ENSG00000256206, ENSG00000256280, ENSG00000256372, ENSG00000256377, ENSG00000256378,
ENSG00000256407, ENSG00000256500, ENSG00000256514, ENSG00000256566, ENSG00000256591, ENSG00000256594, ENSG00000256632, ENSG00000256646, ENSG00000256825, ENSG00000256861, ENSG00000256943, ENSG00000256950, ENSG00000256966, ENSG00000257135, ENSG00000257155, ENSG00000257221, ENSG00000257252, ENSG00000257303, ENSG00000257327, ENSG00000257355, ENSG00000257359, ENSG00000257379, ENSG00000257433, ENSG00000257488, ENSG00000257489,
ENSG00000257767, ENSG00000257800, ENSG00000257808, ENSG00000257820, ENSG00000257839, ENSG00000257878, ENSG00000257921, ENSG00000258017, ENSG00000258101, ENSG00000258159, ENSG00000258186, ENSG00000258256, ENSG00000258285, ENSG00000258311, ENSG00000258325, ENSG00000258376, ENSG00000258380, ENSG00000258404, ENSG00000258446, ENSG00000258457, ENSG00000258465, ENSG00000258504, ENSG00000258539, ENSG00000258569, ENSG00000258633,
ENSG00000258653, ENSG00000258655, ENSG00000258657, ENSG00000258677, ENSG00000258704, ENSG00000258728, ENSG00000258790, ENSG00000258793, ENSG00000258881, ENSG00000258915, ENSG00000258924, ENSG00000258971, ENSG00000258982, ENSG00000258999, ENSG00000259053, ENSG00000259060, ENSG00000259066, ENSG00000259080, ENSG00000259088, ENSG00000259132, ENSG00000259164, ENSG00000259171, ENSG00000259205, ENSG00000259215, ENSG00000259235,
ENSG00000259316, ENSG00000259319, ENSG00000259347, ENSG00000259348, ENSG00000259372, ENSG00000259409, ENSG00000259424, ENSG00000259467, ENSG00000259522, ENSG00000259577, ENSG00000259579, ENSG00000259595, ENSG00000259641, ENSG00000259685, ENSG00000259687, ENSG00000259702, ENSG00000259784, ENSG00000259788, ENSG00000259826, ENSG00000259827, ENSG00000259863, ENSG00000259943, ENSG00000260000, ENSG00000260007, ENSG00000260018,
ENSG00000260093, ENSG00000260101, ENSG00000260148, ENSG00000260156, ENSG00000260170, ENSG00000260219, ENSG00000260233, ENSG00000260274, ENSG00000260282, ENSG00000260285, ENSG00000260342, ENSG00000260352, ENSG00000260404, ENSG00000260420, ENSG00000260430, ENSG00000260469, ENSG00000260475, ENSG00000260488, ENSG00000260493, ENSG00000260498, ENSG00000260526, ENSG00000260537, ENSG00000260549, ENSG00000260565, ENSG00000260572,
ENSG00000260608, ENSG00000260641, ENSG00000260650, ENSG00000260657, ENSG00000260669, ENSG00000260714, ENSG00000260729, ENSG00000260735, ENSG00000260774, ENSG00000260778, ENSG00000260874, ENSG00000260899, ENSG00000260927, ENSG00000260992, ENSG00000261002, ENSG00000261067, ENSG00000261071, ENSG00000261147, ENSG00000261202, ENSG00000261215, ENSG00000261220, ENSG00000261242, ENSG00000261348, ENSG00000261349, ENSG00000261420,
ENSG00000261423, ENSG00000261424, ENSG00000261427, ENSG00000261431, ENSG00000261439, ENSG00000261487, ENSG00000261514, ENSG00000261553, ENSG00000261574, ENSG00000261575, ENSG00000261595, ENSG00000261717, ENSG00000261759, ENSG00000261832, ENSG00000261884, ENSG00000261886, ENSG00000262099, ENSG00000262304, ENSG00000262481, ENSG00000262583, ENSG00000262587, ENSG00000262633, ENSG00000262801, ENSG00000262879, ENSG00000263020,
ENSG00000263063, ENSG00000263212, ENSG00000263293, ENSG00000263307, ENSG00000263370, ENSG00000263627, ENSG00000263709, ENSG00000263809, ENSG00000263884, ENSG00000263934, ENSG00000264070, ENSG00000264148, ENSG00000264300, ENSG00000264488, ENSG00000264538, ENSG00000264545, ENSG00000264630, ENSG00000264668, ENSG00000264772, ENSG00000264860, ENSG00000264920, ENSG00000265008, ENSG00000265028, ENSG00000265257, ENSG00000265342,
ENSG00000265451, ENSG00000265818, ENSG00000266013, ENSG00000266202, ENSG00000266673, ENSG00000266824, ENSG00000266865, ENSG00000266904, ENSG00000266929, ENSG00000266950, ENSG00000266969, ENSG00000267001, ENSG00000267002, ENSG00000267036, ENSG00000267059, ENSG00000267110, ENSG00000267120, ENSG00000267140, ENSG00000267174, ENSG00000267179, ENSG00000267228, ENSG00000267261, ENSG00000267268, ENSG00000267278, ENSG00000267280,
ENSG00000267282, ENSG00000267314, ENSG00000267321, ENSG00000267322, ENSG00000267334, ENSG00000267340, ENSG00000267383, ENSG00000267395, ENSG00000267416, ENSG00000267475, ENSG00000267530, ENSG00000267552, ENSG00000267581, ENSG00000267598, ENSG00000267676, ENSG00000267737, ENSG00000267740, ENSG00000267750, ENSG00000267751, ENSG00000267778, ENSG00000267827, ENSG00000267852, ENSG00000267858, ENSG00000267952, ENSG00000268061,
ENSG00000268107, ENSG00000268133, ENSG00000268163, ENSG00000268173, ENSG00000268186, ENSG00000268230, ENSG00000268266, ENSG00000268400, ENSG00000268564, ENSG00000268643, ENSG00000268729, ENSG00000268744, ENSG00000268750, ENSG00000268790, ENSG00000268858, ENSG00000268870, ENSG00000268889, ENSG00000269026, ENSG00000269038, ENSG00000269054, ENSG00000269107, ENSG00000269110, ENSG00000269139, ENSG00000269145, ENSG00000269303,
ENSG00000269307, ENSG00000269388, ENSG00000269403, ENSG00000269473, ENSG00000269476, ENSG00000269514, ENSG00000269533, ENSG00000269547, ENSG00000269590, ENSG00000269646, ENSG00000269755, ENSG00000269859, ENSG00000269921, ENSG00000269961, ENSG00000270136, ENSG00000270149, ENSG00000270177, ENSG00000270299, ENSG00000270316, ENSG00000270332, ENSG00000270344, ENSG00000270412, ENSG00000270419, ENSG00000270504, ENSG00000270562,
ENSG00000270604, ENSG00000270607, ENSG00000270780, ENSG00000270876, ENSG00000270896, ENSG00000270982, ENSG00000271040, ENSG00000271099, ENSG00000271119, ENSG00000271335, ENSG00000271361, ENSG00000271380, ENSG00000271443, ENSG00000271538, ENSG00000271625, ENSG00000271741, ENSG00000271784, ENSG00000271849, ENSG00000271853, ENSG00000271855, ENSG00000271857, ENSG00000271880, ENSG00000271888, ENSG00000271938, ENSG00000271991,
ENSG00000272057, ENSG00000272146, ENSG00000272162, ENSG00000272172, ENSG00000272192, ENSG00000272205, ENSG00000272259, ENSG00000272269, ENSG00000272273, ENSG00000272277, ENSG00000272410, ENSG00000272438, ENSG00000272459, ENSG00000272476, ENSG00000272502, ENSG00000272523, ENSG00000272524, ENSG00000272556, ENSG00000272562, ENSG00000272617, ENSG00000272645, ENSG00000272647, ENSG00000272657, ENSG00000272662, ENSG00000272663,
ENSG00000272677, ENSG00000272692, ENSG00000272693, ENSG00000272721, ENSG00000272734, ENSG00000272741, ENSG00000272752, ENSG00000272762, ENSG00000272772, ENSG00000272822, ENSG00000272869, ENSG00000272888, ENSG00000272894, ENSG00000272896, ENSG00000272916, ENSG00000272921, ENSG00000272931, ENSG00000272969, ENSG00000272980, ENSG00000272994, ENSG00000273004, ENSG00000273015, ENSG00000273025, ENSG00000273046, ENSG00000273062,
ENSG00000273084, ENSG00000273106, ENSG00000273129, ENSG00000273154, ENSG00000273179, ENSG00000273184, ENSG00000273189, ENSG00000273217, ENSG00000273249, ENSG00000273269, ENSG00000273299, ENSG00000273340, ENSG00000273341, ENSG00000273345, ENSG00000273432, ENSG00000273724, ENSG00000273734, ENSG00000273998, ENSG00000274150, ENSG00000274259, ENSG00000274322, ENSG00000274430, ENSG00000274605, ENSG00000274760, ENSG00000274775,
ENSG00000274798, ENSG00000274884, ENSG00000274922, ENSG00000275198, ENSG00000275294, ENSG00000275395, ENSG00000275406, ENSG00000275630, ENSG00000275645, ENSG00000275674, ENSG00000276087, ENSG00000276089, ENSG00000276100, ENSG00000276141, ENSG00000276784, ENSG00000276991, ENSG00000277072, ENSG00000277108, ENSG00000277142, ENSG00000277511, ENSG00000277602, ENSG00000277782, ENSG00000277830, ENSG00000277876, ENSG00000277922,
ENSG00000278013, ENSG00000278050, ENSG00000278144, ENSG00000278200, ENSG00000278773, ENSG00000278922, ENSG00000278966, ENSG00000278977, ENSG00000279063, ENSG00000279114, ENSG00000279122, ENSG00000279140, ENSG00000279161, ENSG00000279180, ENSG00000279212, ENSG00000279227, ENSG00000279257, ENSG00000279259, ENSG00000279306, ENSG00000279344, ENSG00000279362, ENSG00000279407, ENSG00000279446, ENSG00000279482, ENSG00000279491,
ENSG00000279539, ENSG00000279584, ENSG00000279613, ENSG00000279631, ENSG00000279660, ENSG00000279663, ENSG00000279689, ENSG00000279691, ENSG00000279692, ENSG00000279699, ENSG00000279708, ENSG00000279719, ENSG00000279742, ENSG00000279747, ENSG00000279753, ENSG00000279775, ENSG00000279781, ENSG00000279791, ENSG00000279799, ENSG00000279806, ENSG00000279815, ENSG00000279827, ENSG00000279840, ENSG00000279865, ENSG00000279886,
ENSG00000279901, ENSG00000279956, ENSG00000279977, ENSG00000280040, ENSG00000280050, ENSG00000280053, ENSG00000280057, ENSG00000280104, ENSG00000280129, ENSG00000280132, ENSG00000280151, ENSG00000280152, ENSG00000280161, ENSG00000280177, ENSG00000280186, ENSG00000280187, ENSG00000280194, ENSG00000280247, ENSG00000280277, ENSG00000280287, ENSG00000280298, ENSG00000280302, ENSG00000280303, ENSG00000280367, ENSG00000280417,
ENSG00000280426, ENSG00000280440, ENSG00000280530, ENSG00000280607, ENSG00000280671, ENSG00000280734, ENSG00000280850, ENSG00000280890, ENSG00000280893, ENSG00000280987, ENSG00000281010, ENSG00000281162, ENSG00000281311, ENSG00000281348, ENSG00000281501, ENSG00000281655, ENSG00000281769, ENSG00000282206, ENSG00000282278, ENSG00000282381, ENSG00000282682, ENSG00000282827, ENSG00000282836, ENSG00000282996, ENSG00000283108,
ENSG00000283143, ENSG00000283151, ENSG00000283156, ENSG00000283196, ENSG00000283201, ENSG00000283224, ENSG00000283245, ENSG00000283251, ENSG00000283299, ENSG00000283321, ENSG00000283352, ENSG00000283411, ENSG00000283515, ENSG00000283528, ENSG00000283549, ENSG00000283563, ENSG00000283580, ENSG00000283590, ENSG00000283618, ENSG00000283619, ENSG00000283635, ENTPD1, ENTPD1-AS1, ENTPD3, ENTPD3-AS1
